Organism: Arabidopsis thaliana
Source: Gene Ontology annotations
Aspect: molecular function
Evidence codes: IEA electronic annotation

Genes annotated directly (1):
- GAMT1 (S-adenosyl-L-methionine-dependent methyltransferases superfamily protein): enables, IEA

GO term: gibberellin A9 carboxyl methyltransferase activity
Catalysis of the reaction: gibberellin A9 + S-adenosyl-L-methionine = gibberellin A9 methyl ester + S-adenosyl-L-homocysteine.
Identifier: GO:0102117
Parent terms: is a methyltransferase activity
